BEH4 (AT1G78700) (part 2 of 2)
Arabidopsis thaliana, AGRIS AtRegNet

DAP-seq targets, PMID 27203113, continued:
AT1G78450, AT3G61810, AT5G53710, AT5G50940, RPT1A, HSFB3, GATA4, AT3G55960, SAP, PLP9, AT5G21100, FLP1, CYP71A20, TRZ1, LEA18, TRM9, AT3G57820, AT3G60690, PUB26, HDG11, AT1G70250, AT5G08075, PIPK10, At17.1, AT2G45685,
AAE1, AT2G36370, AT4G39810, SLD1, AT2G19980, AT4G10940, AT1G06420, FDH, AT2G07170, AT5G12930, AT5G52070, AT1G64150, AT1G69610, AT4G25780, SHR, TMN1, AT4G35120, BLH1, AT4G33890, PLL4, AT3G55590, FER3, DRP4B, AT1G07470, AT4G29920,
AT5G17590, AT2G46150, AT2G20625, AT1G75190, AT4G26210, LAC14, CRF3, CYP722A1, AT5G37910, IPT1, ABCG16, PYL3, APC3, OLEO3, AT1G18460, ECH2, SK13, ATPMEPCRD, AT5G57123, TUA4, LYK2, OXS2, PAA1, SPT16, EPC1,
AT4G07460, GATL2, DREB2C, AT2G44970, AT2G14661, DME, CYP79B2, AT1G04320, AT1G24330, AT2G39040, AT1G76980, AAH, AT1G56190, MIPS1, MYB0, U3B, REP, AT3G48550, ASY2, TTN10, LBD11, SBTI1.1, BOP2, AT1G16740, AT1G21050,
AIP3, AT1G38710, NodGS, AT4G14900, WRKY42, AT3G61715, AT3G51000, AT3G27590, AT1G04985, AT3G05770, PRA1.A2, AT3G56060, OFP15, AT2G05610, AT5G57625, AT3G46450, FSD3, AT5G49960, AT1G18735, AT5G42092, AT4G10420, AT3G13403, NIP7;1, TPS11, BIM1,
AGP7, AT5G52050, AT2G17920, CYP76C3, SAT32, AT2G29170, AT1G59860, AT1G55220, ACDO1, AT1G55360, AT4G39590, GT2, AGL19, PME2, AT3G22100, AT1G64450, AT4G16146, AT3G52955, AT2G39420, AT5G66050, PnsB4, AOX2, AT1G14590, AT2G26370, AT3G51130,
TROL, AT2G33190, SRS4, AT5G66607, AT4G24090, M10, AT1G12064, UGT75B2, AT1G11850, AT3G13910, AT5G40600, AT3G15280, AT1G21475, CYP86A1, AT5G04920, AT1G65900, AT1G14010, AT5G64110, HTB2, AT3G20890, HSL2, AT5G22970, MGD2, AT3G13680, SMO2-1,
BIA1, PLL2, THM1, AT4G02465, AT3G15534, AT2G34810, RAP2.7, AT1G15175, SKP2A, MTACP-1, FLA18, AT1G69890, AT2G45290, AT5G55420, MIR168b, AT3G15357, VIK, AT2G44370, XTH15, AT1G71528, AT1G25240, AT5G66820, AT4G25620, GA20OX1, AT5G07030,
AT4G19500, BAG7, AT5G08510, AT4G37480, AT3G54360, AT1G14020, AT1G56480, AT2G44330, AT3G33009, AT4G35295, AT2G39170, BGAL3, ACR6, UCP2, NRPA1, AT1G49490, CYP97B3, JRG21, AT3G48810, FBP, CYP71A19, AT2G41830, AGL21, AT1G30350, GGH2,
AT5G45905, PRF1, AT5G28500, DSEL, ABCC2, AT1G76380, AT5G37710, TTL4, IPT7, AT1G34095, AT3G08640, AT5G49790, MKK10, SSL4, CHX23, HB5, SYP131, GSTU13, AtS40-3, AT4G19510, AT1G50330, AT5G64541, DGK1, AT1G02650, MIR845a,
AT5G01890, AT4G29780, AT4G37420, AT5G53048, AT5G67020, AT2G27950, ELIP1, STY2, PTAC13, AT1G55700, RPS5B, AT5G67411, CA1, ACR5, AT5G51740, AT3G46380, AT1G76911, TBL45, AT4G07742, AT5G10950, AT1G61260, AT5G54520, AT2G32360, RR22, GRI,
NUDT16, AT4G25410, RING, NHX2, AT2G27229, IBR1, AT1G47900, AT1G52900, AGB1, AT4G03965, AT4G15470, AT5G57370, AT1G14330, AT1G68552, AT4G15620, AT5G66800, AT4G14470, AT5G65300, EDA9, RRF, ATCSLA15, LCR32, BRM, AT5G56367, AT2G17540,
AT2G05760, AT5G19640, AT5G36210, HRB1, AT1G05170, MTM2, PI4K GAMMA 4, AT2G27160, BUB3.1, AT3G07150, CYP89A2, AT3G36659, AAE11, AT3G57620, TPR15, AT5G50361, AT5G35631, AT4G14260, MAKR4, AT4G19380, AT3G21320, FDM2, AT4G37175, AT2G05040, LBD39,
BTI3, LHCA2, AT3G60238, AT3G48450, AT2G20635, AT5G02730, CIPK12, ENP, AT4G25710, AT3G50625, AT3G47341, DPA4, AT5G28300, SMG7, ZAT6, AT1G10865, AT1G70209, SIP3, AT4G39760, UBP6, WRKY75, WRKY39, AGL8, AT3G20820, AT1G02575,
AT4G34480, AT2G21010, AT1G15190, AT5G17040, AT2G24545, AT2G31820, AT2G43500, AT5G35525, AT4G33920, ATE1, AGL97, AT5G17795, RTFL8, AT1G64470, AS2, LBD42, AT3G54390, AT1G75388, AHL19, WUS, AT1G21975, AT5G17840, MIR399b, AT5G61090, AT3G06895,
AT3G21600, RHS6, BZIP28, AT2G34700, AT5G24880, AT3G20360, AHL18, AT1G02350, AT5G07685, NMT2, AT5G43310, FBH3, AT5G42950, AGL24, ASL15, PP2-A13, GAPCP-1, EXPA24, AT1G62214, BAM2, AT1G75800, AT4G32640, AT3G52230, CAX7, AT5G42010,
AT1G69800, AT3G44160, AT1G69360, AT1G12030, AT1G02670, AT2G42975, AT2G17110, AT1G74448, AT3G50340, AT1G14160, AT4G22960, PYL5, AT3G13510, GATA2, AT3G52535, AT5G45990, AT3G55230, GPX6, AT2G47560, BUD2, AT4G16550, AT3G26510, FBS3, VPS9A, CAMBP25,
AT4G02090, HAI1, TBL37, AT3G49980, AT1G48960, AT1G35370, AT1G13240, AT2G16240, AT3G27480, AT5G35780, AT4G34920, KIN2, AT4G33800, UGT76E1, AT2G01540, AT2G45720, HMG1, AT1G52855, OPT3, EMB2279, AT3G14431, AT1G02070, BARD1, AT3G27400, AT2G03740,
SLAH2, RPE, AT5G38030, TMAC2, AT5G42530, AT2G12880, CNGC18, AT2G04045, PSBW, AT3G10595, AT2G38000, AT1G67170, AT3G15780, ERF1, SWEET11, SK2, AT1G79100, AT1G33250, AT4G12700, PMR5, AT4G21020, BRH1, ST4C, AT4G03745, NAC019,
LPAT2, AT3G57400, SKIP1, HB53, AT1G19320, HA3, AT2G34590, AT2G41400, AT5G08110, EBF1, ROP1, AT5G09760, AT5G62130, AT3G55870, MDAR1, ICS2, HMGB4, AT5G11550, AT3G43280, AT5G04310, AT1G63720, AT4G10480, AT3G42836, PSAE-2, WRKY47,
AT4G28840, SS3, NIH, AT3G54250, AT4G24231, AT5G45475, SLT1, ALDH2B7, HIS1-3, AT4G11216, SRF5, AT5G01210, AT4G33840, AT5G36293, AT2G46550, AT5G22580, GTG1, AT4G13440, BRL3, AT3G53550, AT4G28140, AT1G77200, RAD23C, AT1G09660, AT2G25790,
LOB, BAM3, PRB1, AT4G23820, AT5G11940, AT4G32090, AT5G01670, ARFB1C, CNGC15, AT1G76270, AT5G48140, AT4G24110, AT1G79520, AT5G56980, TET4, AT2G31610, ERF2, AT4G15700, PARVUS, AT1G70220, AT2G04740, AT4G01505, AT2G41840, AT5G20000, AT1G15740,
FIM1, AT3G59500, BS14A, ftsh4, AT1G30070, AT1G76920, AT3G25870, AT4G38700, LHCB4.1, RS40, GTR1, AT1G02040, AT1G10770, AT3G04250, MYB31, IDL2, AT2G19930, AT4G24050, AT2G30480, GA1, AT5G41800, SWI1, AT4G38060, ATB' ALPHA, AT2G44660,
AT2G48030, TEL1, PYL2, FRA3, AT3G52210, AT1G66760, NTMC2T6.2, AT4G29090, AT1G50220, IRX14-L, ERF14, RD22, AKR4C8, AT3G48240, AT3G29970, AT5G02460, AT5G60560, AT3G57990, AT5G42232, NET1B, AT5G51360, AT3G25060, AT2G22340, AT4G34170, AT1G52190,
AT5G50860, AT1G72790, FAH1, AT5G18840, MYB74, RTFL14, RLP7, AT4G36850, AT3G19184, AT1G28630, AT3G17260, NDPK1, AT3G27970, AT5G03370, IP5PII, AT1G23560, AT1G74290, AT4G19360, AT2G45630, AT2G25625, smB, AT4G04990, FLA10, TT7, ESE3,
ECIP1, AT5G18350, AT1G61190, AT3G27110, UVI4, AT2G27180, PAP19, AT1G11920, NADK2, BAG1, AT3G04860, NHO1, AT5G52420, AT1G19970, AT5G23470, PGSIP7, MPK7, AT3G06760, AT3G21945, AT1G53330, AT3G49668, AT1G28815, PDF2.1, GAE1, AT3G55720,
AT5G62370, AT3G05160, AT3G53370, KEG, MYB57, AT4G35690, AT1G74860, NIA2, AT1G69350, AT3G56330, SHN1, AT5G38400, KAN3, AT3G25640, CAK4, AT3G51360, AT4G13370, AT1G02890, AT1G69330, LSH4, AT5G49760, AT2G42970, DABB1, VPS60.2, PRXCA,
ATGSTF13, TSB2, AT1G46696, HCF106, AT2G19755, AT2G19880, PYL11, AT2G35030, AT5G10504, EC1.1, AT1G14200, AT4G36180, AT3G44100, AT1G78150, AT5G38975, AT2G35220, BIG, AT5G15190, NG1, RTFL15, GRF3, PUB29, AT1G50060, MUG4, UBC11,
ACA4, AT2G31240, AT2G17000, AT3G29170, AT5G17740, AT2G03810, SUA, AT3G24600, Y14, MPL1, AT1G15670, AT2G38900, AT1G79950, GATA9, AT5G59990, MES6, AT3G18950, AT5G08139, AT1G20670, AT3G52110, GTE3, AT5G37030, AGL66, AT1G47300, AT4G32580,
AT5G51150, AT1G76290, U1A, AT4G16810, AT2G45695, HDG2, AT2G34620, TLL1, AT2G14700, AT1G74940, AT3G48660, SBT1.3, LOG4, HHP3, AT1G71695, AT1G62000, AT5G48130, KAT2, MIR777, AT3G08762, AT1G26795, AT5G49130, PPC3, CML23, AT5G62420,
AT5G01200, AT1G74680, MAC3B, AT5G14650, AT1G61090, AT1G19860, AT2G37820, AT3G63210, AT3G46910, AT5G28960, AT5G23340, EMB2423, AT1G75000, PROT1, AT5G38780, ERA1, AT1G64140, AT3G60780, AT2G40435, AT5G42620, AT3G45110, AT4G20040, AT2G06845, AT2G18340, AT1G01670,
AT4G37220, AT1G70020, AT1G76240, BLH5, AT1G51520, AT1G69420, AT1G03440, AT3G27350, AT4G29440, AT5G58900, AT2G25780, AT1G04140, SAMTL, AT4G00810, DAD1, ROXY1, AT5G42591, AT4G00872, AT3G56580, AT1G48095, AT3G17770, MYB51, AT2G40580, SEC3B, AT5G67290,
BUG22, AT3G15350, AT2G14510, ASL1, AT5G49320, ASG4, BBX14, AT2G44920, AT3G05500, LRL2, HB-7, RPT2, PUR4, NIP4;1, CYP79C1, dNK, PQL3, SZF1, BRI1, DAU2, CYP86A8, AT1G11800, AT3G45070, AT2G28625, AT2G03460,
ALB1, AT5G16375, AT1G35330, AT3G03626, MS1, MBD13, AT1G68500, AT1G70480, AT2G42040, ADS2, AT1G36980, AT2G21350, MRLK, AT3G30300, AT3G09500, MIR405a, ENODL1, AT1G30475, AT1G07985, IQD28, GAUT7, AT3G51760, PPOX, AT3G22490, AT5G61997,
AT3G62160, AT2G40745, AT3G53380, AT3G33055, UGT72E1, YLMG2, CER10, AT3G22410, PSB29, AT2G33220, AT5G06278, HA2, AT5G63180, AT1G54430, AT1G70780, HSC70-1, AT5G59330, AT4G06676, BHLH92, HB16, AT1G52710, PLAT3, F8H, AT3G12010, UGT71C5,
TUB7, WRI4, Phox2, SKIP16, STT3A, AT5G40810, AT3G51440, SAC9, AT5G35777, AT3G28420, RUXF, AT1G15810, HB17, AT5G57060, AT3G27450, AT3G10912, PAP3, PGR5, AT5G47690, TUA6, AT5G34500, AT4G33620, HIPP25, AT4G00300, AT1G06000,
AT1G77370, PDH-E1 BETA, AT5G10060, AT2G18540, PUP11, AT4G08490, RSZ22, AT5G25430, AT5G59020, AT2G29500, AT5G58840, OFP18, AT3G01311, CSY3, SPL14, AT1G18090, AT1G32740, AT5G36960, AT4G11730, AT2G33890, RDR6, AT1G26580, AT4G28088, AT1G33350, AT1G33170,
AT2G02160, AT4G08038, AT3G03680, ABCG43, SHI, AT1G25460, ADAP, AT5G07730, MEMB11, AT2G31130, GLYI8, ARPC3, AT1G22230, AT2G36030, AT3G03790, IAA30, MYB72, FBA2, AT4G19220, AT1G50140, AT4G21930, ILP1, AGO1, CSP41A, AZG1,
FRS8, AT1G49250, AT4G27510, scpl16, PUMP1, GAMMA-VPE, AT2G46535, CRLK1, AT4G21240, AT4G01671, AT1G05340, AT5G39580, SFH12, PKDM7D, AT3G62070, AT1G11010, AT3G03405, AT3G05620, NDB4, AT2G07070, CIPK5, AT3G27420, CYCP2;1, A/N-InvB, AT3G28350,
AT5G33406, CKS, AT1G23000, AT2G46170, AT5G64430, AT5G43520, AT5G48770, CUC3, EXPA9, AT5G07810, AT1G76360, AT1G57540, ADK, SGR9, AT2G22795, SCAB1, AT1G14580, AT3G51400, GRF6, HK5, AT1G14340, SAR1B, BGLU43, AT1G74150, AT1G55770,
RXF12, ALMT12, AT5G23930, AT1G15200, MKK9, AT4G01930, OCT5, AT5G01740, AT4G17940, LpxA, PPa4, SOBIR1, AT4G28085, AT5G14011, AGL44, AT1G26410, D6PKL1, AT2G03470, AT1G05840, AT1G54095, AT2G23755, PLDP2, AT1G09483, EDA6, AT5G21960,
AT4G22320, AT1G21490, PEI1, AT1G19530, AT4G30310, OSM34, AT5G56960, AT2G40004, AT1G48405, AT1G64385, AT1G04670, AT4G11911, AT3G50010, AT4G13615, AT4G12340, ERD15, AT1G24130, AT5G55550, TPPH, IBR3, AT5G14090, AT1G25510, AT5G25840, AT3G26530, AT2G23680,
NAC067, SAMC1, PHT1;9, AT4G12100, AT1G13230, BGAL10, KNAT4, RHA2A, PUM20, CYP707A1, AT1G70380, WRKY31, NGA1, DCL2, AT4G16650, AT1G15170, AT5G40340, MIR866, AT1G76610, AT3G04470, AT2G03080, NRPB6A, AT1G61480, AK-LYS1, AT2G17600,
AT3G53670, STE1, AT1G30580, AT5G25790, AT1G27050, AT5G45690, AT3G15290, CER3, TBL34, AT3G53270, AT5G57310, AT4G39060, AT1G70280, AT1G56130, AT1G20030, PRK3, HAG1, LGT9, AT1G22570, bZIP75, AT4G09432, SGB1, AT5G11000, PUB4, AT2G25697,
AT5G45220, AT5G03420, FEI1, AT5G33330, CER2, FDM1, AT1G30640, AT1G80230, AT5G18320, NAC047, ERD2, PSK4, AT3G11150, AT1G19170, AT5G19570, HAT2, CLPC1, AT4G22505, FMO GS-OX4, Hsp70b, OCT6, SPS3F, AT3G51180, AT2G14980, AT4G17810,
AT2G37478, HAE, AT4G03340, AT3G63220, UGT87A2, AT5G40450, RLT2, NGA3, CYP710A2, AT4G17690, AT1G48840, CMT2, AT5G24100, AT3G55780, AT4G32920, PEX3-1, AT1G17330, AT1G67530, FHL, AT2G18560, MAF3, AT5G53940, SUT2, AT2G38520, AT3G02315,
TCP24, AT5G43410, RABA4E, AT1G72780, AT1G01240, FAR5, AT3G47080, AT5G57785, AT3G58080, TOPP3, AT2G44940, AT5G50900, VHA-E3, AT1G26240, TCP9, AT5G47980, BLH2, AT1G28540, AT5G15750, CYP77B1, AT5G13770, AT2G40230, WRKY57, AT1G66890, AT5G38200,
AT5G16120, AT1G48570, AT5G03230, AT2G23870, AT5G66860, AT5G49850, PRMT3, AT1G31710, AT1G67360, AT3G63450, AT3G59850, AGL94, IAR1, AT5G37795, SOT18, AT4G36860, MYB94, UBQ10, AT5G10740, AT4G25980, AT5G58150, AT2G39670, LOH2, TIC, AT4G15460,
AT2G30766, KNAT7, ARF3, AT1G04890, AT1G77420, AT4G17420, AT5G18755, AT4G37700, AT4G15000, AT5G22090, MYB47, MYB85, AT1G10410, GAI, AT1G02110, CYCD1;1, SQE3, TPPE, NIMIN-2, AT1G07400, TAF14, UMAMIT43-psi, AT3G24130, APG12B, PDC2,
DSI-1VOC, AT2G19806, AT4G25260, AT4G14368, AT5G42825, EDA31, PYL7, PSB27, AT5G02420, AT1G65570, AT1G44820, AT5G47510, ZIP9, YSL6, CRK24, AT1G77520, TOPP7, PMD2, AT1G76220, KP1, AT2G38905, PP2CG1, MYB117, AT5G49700, SGT,
AT2G17070, MYB96, AT5G24210, AT1G29195, AT4G22592, AT2G15440, AT4G23103, TRM11, AT4G25250, AT4G04653, DIP2, AT1G07795, SPDS1, AT5G39473, AT5G28470, UGT73B5, AT4G33540, AT3G03590, CYP96A1, AT2G40680, AT3G09620, RTFL16, AT2G42005, CHAT, AT1G53790,
AT1G40104, AT1G64142, TSPO, AT2G42360, GR1, SD1-29, EMB269, AT1G77100, AT1G33290, AT5G53820, AT3G48185, AT1G47495, AT5G45580, ABA1, AT4G12680, CYP81D6, TRM33, CRF2, AT4G31115, AT5G15670, PRP1, MIR867, SEP3, SULTR1;1, AT5G02540,
AT5G66150, AT5G45740, AT5G50360, E12A11, VIM2, AT2G23400, AT5G54365, GH9B8, ALDH3H1, AT3G31023, AT1G31940, AT4G35200, AT1G03700, PRS, AT5G25240, AT2G25430, CYP81F3, AT1G64710, AT4G10050, UMAMIT31, COL3, AT1G21738, AT5G11620, RLP30, AT1G07220,
AT5G36920, AT2G28080, CPSF100, BTI2, SAUR36, AT1G67300, PPC2, AT1G01300, AT5G41170, AT2G47550, CYP86A7, AT5G44590, WRKY28, MOP10, AT2G38304, AT2G22241, AT2G36090, AT1G68620, AT5G42610, AT3G24518, CB5-D, AT5G14500, CSP3, PHT1;7, AT3G07830,
AT2G45610, HVA22A, AT5G12280, AT3G16180, VIM1, ZIP4, AT1G02391, AT3G11325, AT5G28295, AT4G29770, AT3G58193, PSB28, AT5G57730, AT1G29190, ROT4, AT5G07490, AT4G37510, XND1, AT5G47920, WRKY70, NDL2, AT3G42722, ILR2, DND1, AT5G63380,
BGAL17, VAMP712, KUP10, AT1G15890, AT2G27940, ATAF2, TET15, AT1G51990, AT1G52342, AT4G35850, AT1G11480, SD3, AT3G55640, AT5G49100, RKD5, AT4G39790, UCL1, JLO, DRIP2, ACR1, MEE12, SP1L4, AT1G08110, HB40, AT2G42350,
ETFALPHA, AT4G24140, LEP, 3BETAHSD/D1, BGAL8, ABCC3, EMF1, SLK2, AT2G41990, FAD6, HAI2, MAKR6, J8, AT4G01515, PP2-B5, AT5G54150, AT1G55260, PSF2, CHX12, GSTF6, AT1G35375, AO1, HA1, PDK, AT5G37160,
PD1, AT4G37240, AT1G01250, AT5G38037, SPI, AT5G22340, AT5G37210, AT4G21926, MYB56, AT5G64220, XTH8, AT3G55390, AT1G14910, MDA1, AT1G24657, PTAC4, J11, AT5G09560, HAC12, AT1G55980, AT5G41130, PAO2, AT1G62420, AT1G20180, AT4G26660,
ASG7, AT5G01280, AT1G35610, MEE3, AT4G28811, AAE3, AT3G51410, AT4G22730, ARA12, UGT78D1, AT4G23205, AT4G01245, AT1G09480, AT4G05049, AT2G21860, AT5G33399, AT3G19430, CAT6, AT3G20720, RE2, AT5G50175, JAZ3, AT5G57670, AT3G28216, AT1G33612,
XRN3, AT5G23890, AT2G32970, AT1G27330, CYP94D1, MYB99, BEL1, APY1, NAD-ME2, ANAC087, AT1G21560, RGP2, HAT14, AT1G54870, AT2G41250, TBL32, SDR2, AT5G01170, AT3G10510, PGAZAT, SCI1, LRL1, AT3G14360, AT4G15475, MIR823,
EIF3B-2, LPA3, BSL1, MYB78, AT3G60680, DPE1, AT5G65130, AT5G45500, TET12, AT2G20330, AT4G17310, RGA1, CKX5, AT1G72020, AT2G33847, LUP2, AT2G01130, AT2G26355, AT4G20820, FAS4, AT3G46540, XERO1, AT2G42420, CYP86A4, YLS2,
FAR7, AT2G46787, AT2G15320, AT3G13130, AT1G75050, NAC102, AT3G21215, AT1G19980, AT5G52055, AT3G26511, AT3G15310, AT3G57010, AT5G26286, AT4G34320, EXO70F1, HB28, AT1G51870, GDI, PDS1, AT1G03280, AT5G66330, AT1G63300, FPF1, GASA2, AT5G03660,
AT2G39210, AHA10, ABCC4, CYP709B2, AT5G40382, NDF5, bZIP44, AT3G26820, AT5G38096, AT5G41710, NIR1, Cpn60beta3, KRP6, NYC1, PHO2, PDF2, AT3G62970, AT5G51950, AT2G40350, AT5G48610, AT5G57950, BLOS2, AT5G43710, AT2G02830, AT1G37080,
FDM5, ECI1, GATA1, AT2G45910, AHG11, ENODL17, AT2G01580, SAG20, CHAL, AT2G30230, ECS1, AT3G59052, AT1G71970, BRL2, AT4G35130, AT1G30050, AT3G19330, CYP94C1, MYB11, RBOHA, CYP89A7, AT1G17360, AT1G25420, RLP31, AT3G07180,
AT3G45310, SAUR21, AT5G43560, LCR25, AKN2, CYP78A7, AT1G12130, PIRL9, AT4G06700, EXL4, AT1G77090, AT4G35170, CIB1, AT1G34160, AT4G12130, AT4G39985, AT4G30240, UBC18, AT1G73210, AT3G11420, AT1G77640, AT5G20740, AT4G23050, AT3G08885, PP2-B11,
AT1G21670, AT1G10400, AT1G78030, AT5G03980, AT5G18200, SDS, ACHT4, SOS5, EXGT-A3, AT1G27930, SHT, AT5G61890, CPC, TAR1, AT1G26771, AT4G02860, NHX1, AT2G47390, AT3G11490, MIPS3, CYP705A23, AT5G62710, ESP3, NFXL2, AT3G08810,
WNK1, ACS9, AT2G25460, SPT, CYP79B3, AT1G33760, AT4G02360, AT4G32760, NGA2, AT3G52550, AT1G61910, AT2G29605, AT3G59580, AT5G65650, TAAC, AT4G17350, MIOX1, FRO2, MYBL2, AT3G46350, HVA22D, GPX8, AT3G62988, AT4G36370, AT5G46170,
AT5G56040, CRF10, AT1G67510, AT5G48060, AT3G51238, AT4G13590, AT2G40008, AT1G50040, AT2G12190, AT1G66440, ATBRXL2, AT3G09850, AT5G66310, AT4G08450, HB26, AT1G54820, LSH1, SEP1, LBD40, AT4G40011, HOS3-1, AT4G18660, AT3G04000, PUB25, GulLO3,
4CL8, AT5G56610, AT1G10140, AT5G61190, AT5G61820, AT3G62260, AT1G76878, GOS12, AT2G24480, AT4G25235, KEA3, AT5G59080, RbcX1, WSIP2, AT3G13610, AT4G28830, VIM3, UBP13, AT2G43580, ESE1, AT5G47000, AT2G44130, AT2G36630, AT5G13140, AGP2,
AT4G25386, AT4G29200, AT2G42640, HIPP21, ABCG33, MYB83, PCK2, AT1G15030, AT1G48430, SSL2, AT3G06750, AT1G69570, AT2G37240, AT1G20890, AT3G11110, AT5G55970, AT2G14850, AT5G34841, TTG2, SKIP2, AT1G68110, AT3G15460, HXK3, AT1G79420, AT5G01990,
AT3G50665, ESK1, AT4G33700, ILL3, WAVH2, AT5G39520, CESA10, AT2G38390, AT3G58860, PMEI5, RABG1, AT3G21781, PR1, SDF2, AT3G15530, SULTR1;2, AT1G31990, AT3G22510, ABI2, CRC, BLI, AT4G19950, AT2G46308, AT2G35810, RSR4,
AT4G05360, AT4G22990, AT1G20790, AOR, AT5G13100, GEA6, AT3G29776, LTP3, AT1G42490, AT3G06280, RR20, AT3G11510, AT3G15180, AT4G13400, AT3G58230, EXO70H4, AT1G77030, HCF244, AT4G00670, AFO, AT4G18255, PUB19, AT3G59200, AUF1, AT3G05460,
CID11, AT5G53050, AT1G13130, AT4G29420, AT4G22180, MYB45, PEN2, MYB52, AT2G19710, AT1G55615, RPAC43, AT2G32150, AT5G29560, AT1G54923, SPPL4, JKD, AT4G23490, RRTF1, AT3G08840, CYP724A1, AT5G64880, MBD11, AT2G38250, VPS41, AT1G27595,
VAG2, ARO1, AT5G37990, ERF10, ATH13, AT2G05970, AT5G58530, AT3G15480, AT5G47610, AT3G07250, AT4G13600, PHS2, AT3G58180, ULT1, CHR38, AT3G32050, SHN2, BBD1, CHR4, CYP702A8, DGR2, HA11, CAX4, AT1G30814, PGA4,
AT5G12270, AT5G26700, PAD3, LBD14, XTH32, AT3G05600, SPIK, IAR3, AT1G04290, TPS1, AT1G32190, MAM1, AT4G24200, AT3G45730, AT3G63480, AT5G02230, AT5G16210, AT5G03360, AT5G63130, AT1G68860, AT4G04692, AT3G23840, HIT1, AT5G44720, AT4G29103,
BRC1, ROC5, PIL1, AT1G03610, AT2G40910, PP2-B15, MAPKKK5, AT2G24580, AT2G42425, AT1G02960, AT2G31985, AT4G30470, RKD4, ATBETAFRUCT4, AT2G39980, DiT1, OZS1, AT5G56530, AT2G18670, OFP8, GA2OX4, NAC062, AT4G01270, AT5G56070, PSBP-1,
AT3G05640, AT1G18940, AT1G10530, ABCG7, AT2G21920, AT3G61300, AT5G66580, NRPB6B, AT1G52330, AT4G05594, MSRB4, PUM12, ATBFRUCT1, ArRABA1h, AT5G61880, YUC11, AT3G46840, FBA1, ADT6, THH1, AT2G27590, AT1G64250, RLK, AT1G26930, PMD1,
AT3G08990, ECT8, PLP8, OPR1, AT3G06868, AT1G72500, AT4G21300, MYB112, DDF1, AT5G31804, EXL6, AT4G35070, TIFY7, AT3G15220, SYP52, ICK3, AT3G26590, AT1G73390, ACS11, AT5G54400, AT5G55860, AT5G22355, M17, IRX9-L, AT4G30410,
AT5G47180, AT4G21903, AT5G06830, HMGB6, OBP4, AOC2, CYCP3;2, FRO1, AT4G37860, AT5G56200, WRKY12, ABCB23, AT1G07050, AT1G05710, AT1G02030, CLE26, AT3G10910, GLR2.4, ERD1, AT5G04810, AT1G16022, AT1G12250, AT3G50610, EXO70D1, GC5,
AT5G19960, AT1G48830, CBF1, AT3G22450, AUD1, UMAMIT24, COL5, GORK, CHY1, AT4G37620, AT3G27680, BEE1, AT1G65090, IMPA-7, AT5G03285, P1R3, AT4G12050, PATL2, B120, AT5G16285, CBF4, ERF12, LBD35, AT3G14480, AOS,
AT1G12630, AT4G39130, LYK4, PYL6, PDLP7, AT1G20070, AT1G80120, BXL2, PR5K, TKL, AT2G46000, AT5G57820, AT5G53540, AT1G14940, AT4G02820, SPS1F, AT4G25280, AT5G61970, AT3G15251, AT5G07360, BTS, AT5G21110, ELF5A-3, AT3G54802, SAG101,
ALMT1, AT4G15120, AT1G29640, CYP81H1, AT2G20724, BI1, AT1G05220, AT2G36916, AT5G09240, AT1G10880, TPS7, SUC1, MAKR1, NST-K1, BT1, 4CL1, AT1G23940, ATL8, AT1G79510, CDPK9, NAI1, AT5G16990, AT3G09570, AT3G30520, RTFL1,
AT5G02021, AT5G19810, AT4G01575, NAC090, FAR1, CID7, BAT5, AT1G63040, TH1, AT1G19830, HIPP27, EMB2083, AT3G03320, AT2G47780, AT2G39860, AT1G44940, TBP1, AT4G23030, WIN2, TGA10, AT5G24970, LBD16, ACD1-LIKE, ALDH3I1, TRX5,
AT5G51055, AT3G01270, BGL2, FAD2, AT5G12340, TT5, UKL4, LCR68, FT, POR C, AT4G08033, RCAR1, AT1G19900, AT2G47440, AT2G41800, ASG8, VRN5, AT1G78410, AT1G07740, AT1G13370, ATX2, GATA13, ACS7, AT3G01513, LLG2,
AT2G28710, AT4G17140, KPL, AT3G52740, AT5G14440, AT4G31430, AT5G10990, Hsp70-15, SHY2, AT3G54460, TPR1, ABCI11, AT5G39560, AT4G19430, HB21, AT1G69030, SIP2, AT3G14250, AT1G24310, HAM3, AT2G47960, AT4G19720, AT3G51750, AT3G05560, AT5G62580,
AT1G79630, PRIN2, APC1, AT5G43420, AT3G25810, AT3G13275, BAK1, AT1G02460, TRP1, EXO70H3, ELM1, AT5G25320, CLC-D, TIFY10B, ADF5, AT4G38670, AT3G06270, AT4G21445, AT4G30490, AT4G01030, AT1G76940, AT3G15910, ABCB14, AT1G78265, AT3G51470,
VPS35A, AT5G65550, ddf2, AFP1, AT3G30722, AT5G26330, AT3G18170, AT5G47360, AT1G75710, AT1G50050, AT3G50990, AT3G60760, AT4G03490, FBA5, NF-YA3, EULS3, AT2G16895, AT1G49870, SLO2, AT4G32100, SWEET14, ATMAP65-6, AT4G11810, AT1G07175, UCNL,
AT4G14300, AT1G09250, AT1G68400, AT1G68872, SRF1, SDP6, AT5G04250, CP1, AT5G11990, AT2G01023, AT3G49220
